inositol diphosphate tetrakisphosphate diphosphatase activity
Rattus norvegicus, Gene Ontology annotations

Catalysis of the reaction: diphospho-1D-myo-inositol tetrakisphosphate + H2O = 1D-myo-inositol pentakisphosphate + phosphate.

Identifier: GO:0052840
Parent terms: is a diphosphoinositol-polyphosphate diphosphatase activity
Child terms with annotated genes: inositol-5-diphosphate-1,3,4,6-tetrakisphosphate diphosphatase activity (1)
Aspect: molecular function
Evidence codes: IEA electronic annotation; ISO sequence orthology; ISS sequence or structural similarity

Genes annotated directly (1):
- Nudt3 (nudix hydrolase 3): enables, ISS; IEA; ISO

Further genes annotated to more specific terms (1):
Nudt4
